GO term: cysteine-type endopeptidase regulator activity involved in apoptotic process
Species: Homo sapiens
Database: Gene Ontology annotations
Description: Binds to and modulates the activity of a cysteine-type endopeptidase involved in the apoptotic process.
Identifier: GO:0043028
Parent terms: is a enzyme regulator activity
Child terms with annotated genes: cysteine-type endopeptidase activator activity involved in apoptotic process (12); cysteine-type endopeptidase inhibitor activity involved in apoptotic process (16)
Aspect: molecular function
Evidence codes: IMP mutant phenotype; TAS traceable author statement

Genes annotated directly (2):
- BID (BH3 interacting domain death agonist): enables, TAS PMID:15661737
- FOXL2 (forkhead box L2): enables, IMP PMID:16153597

Further genes annotated to more specific terms (28):
GAS6 TNFAIP8 BEX3 CASP1 ATP2A3 BIRC7 SERPINB9 PRDX5 NAIP BIRC2 CASP8AP2 NLRP1 NOD1 CTSH BIRC3 NKX3-1 NGF TNFSF14 CASP8 VIL1 BIRC8 NOL3 APAF1 BCL2L13 XIAP
PRDX3 BIRC5 CD27
